Organism: Homo sapiens
Source: miEAA, miRWalk GO mature

microRNAs (233):
hsa-let-7a-5p, hsa-let-7b-5p, hsa-let-7c-5p, hsa-let-7d, hsa-let-7d-5p, hsa-let-7e-5p, hsa-let-7f-5p, hsa-let-7g, hsa-let-7g-5p, hsa-let-7i, hsa-miR-1-3p, hsa-miR-100-5p, hsa-miR-103a-3p, hsa-miR-106a-5p, hsa-miR-106b-3p, hsa-miR-106b-5p, hsa-miR-107, hsa-miR-10a-3p, hsa-miR-10a-5p, hsa-miR-10b-5p, hsa-miR-1180-3p, hsa-miR-122-5p, hsa-miR-1225-5p, hsa-miR-1226-3p, hsa-miR-1227-3p,
hsa-miR-1229-3p, hsa-miR-1236-3p, hsa-miR-1237-3p, hsa-miR-124-3p, hsa-miR-1247-5p, hsa-miR-1250-5p, hsa-miR-125a-5p, hsa-miR-125b-5p, hsa-miR-1260b, hsa-miR-128-3p, hsa-miR-1287-5p, hsa-miR-129-5p, hsa-miR-1295a, hsa-miR-1296-5p, hsa-miR-1301-3p, hsa-miR-1303, hsa-miR-1307-3p, hsa-miR-130a-3p, hsa-miR-130b-3p, hsa-miR-130b-5p, hsa-miR-132-3p, hsa-miR-139-5p, hsa-miR-140-3p, hsa-miR-141-3p, hsa-miR-142-3p,
hsa-miR-143-3p, hsa-miR-145-5p, hsa-miR-146b-5p, hsa-miR-148a-3p, hsa-miR-148b-3p, hsa-miR-148b-5p, hsa-miR-149-3p, hsa-miR-149-5p, hsa-miR-151a-3p, hsa-miR-151a-5p, hsa-miR-155-5p, hsa-miR-15a-3p, hsa-miR-15a-5p, hsa-miR-15b-5p, hsa-miR-16-5p, hsa-miR-17-3p, hsa-miR-17-5p, hsa-miR-181a-5p, hsa-miR-181b-5p, hsa-miR-181d-5p, hsa-miR-182-3p, hsa-miR-182-5p, hsa-miR-183-5p, hsa-miR-185-3p, hsa-miR-185-5p,
hsa-miR-186-5p, hsa-miR-18a-3p, hsa-miR-18a-5p, hsa-miR-191-5p, hsa-miR-1914-5p, hsa-miR-1915-5p, hsa-miR-192-5p, hsa-miR-193a-3p, hsa-miR-193a-5p, hsa-miR-193b-3p, hsa-miR-193b-5p, hsa-miR-195-5p, hsa-miR-196a-3p, hsa-miR-196a-5p, hsa-miR-196b-3p, hsa-miR-197-3p, hsa-miR-199b-5p, hsa-miR-19a-3p, hsa-miR-19b-3p, hsa-miR-200a-3p, hsa-miR-200c-3p, hsa-miR-204-5p, hsa-miR-20a-3p, hsa-miR-20a-5p, hsa-miR-21-5p,
hsa-miR-210-3p, hsa-miR-214-3p, hsa-miR-215-5p, hsa-miR-218-5p, hsa-miR-219a-5p, hsa-miR-22-3p, hsa-miR-22-5p, hsa-miR-221-3p, hsa-miR-221-5p, hsa-miR-222-3p, hsa-miR-23a-3p, hsa-miR-23b-3p, hsa-miR-23b-5p, hsa-miR-24-2-5p, hsa-miR-24-3p, hsa-miR-25-3p, hsa-miR-25-5p, hsa-miR-26a-5p, hsa-miR-26b-5p, hsa-miR-27a-3p, hsa-miR-27b-3p, hsa-miR-28-5p, hsa-miR-296-3p, hsa-miR-29a-3p, hsa-miR-29b-3p,
hsa-miR-29c-3p, hsa-miR-301a-3p, hsa-miR-301b-3p, hsa-miR-302a-3p, hsa-miR-302b-3p, hsa-miR-302c-3p, hsa-miR-302d-3p, hsa-miR-30a-3p, hsa-miR-30a-5p, hsa-miR-30b-3p, hsa-miR-30b-5p, hsa-miR-30c-5p, hsa-miR-30d-5p, hsa-miR-30e-3p, hsa-miR-30e-5p, hsa-mir-31, hsa-miR-31-5p, hsa-miR-3157-5p, hsa-miR-3176, hsa-miR-3188, hsa-miR-32-5p, hsa-miR-3200-3p, hsa-miR-320a-3p, hsa-miR-320b, hsa-miR-320c,
hsa-miR-320d, hsa-miR-324-3p, hsa-miR-324-5p, hsa-miR-326, hsa-miR-328-3p, hsa-miR-330-3p, hsa-miR-330-5p, hsa-miR-331-3p, hsa-miR-335-5p, hsa-miR-339-3p, hsa-miR-339-5p, hsa-miR-33a-5p, hsa-miR-340-3p, hsa-miR-340-5p, hsa-miR-342-3p, hsa-miR-342-5p, hsa-miR-345-5p, hsa-miR-346, hsa-miR-34a-5p, hsa-miR-3605-3p, hsa-miR-361-3p, hsa-miR-361-5p, hsa-miR-3615, hsa-miR-363-3p, hsa-miR-373-3p,
hsa-miR-375-3p, hsa-miR-378a-3p, hsa-miR-378a-5p, hsa-miR-378c, hsa-miR-3943, hsa-miR-421, hsa-miR-422a, hsa-miR-423-3p, hsa-miR-423-5p, hsa-miR-424-5p, hsa-miR-425-3p, hsa-miR-425-5p, hsa-miR-451a, hsa-miR-454-3p, hsa-miR-455-3p, hsa-miR-484, hsa-miR-498-5p, hsa-miR-500a-5p, hsa-miR-501-5p, hsa-miR-502-3p, hsa-miR-503-5p, hsa-miR-504-5p, hsa-miR-505-3p, hsa-miR-505-5p, hsa-miR-519a-3p,
hsa-miR-519b-3p, hsa-miR-519c-3p, hsa-miR-576-5p, hsa-miR-590-3p, hsa-miR-615-3p, hsa-miR-636, hsa-miR-652-3p, hsa-miR-671-5p, hsa-miR-7-5p, hsa-miR-708-5p, hsa-miR-744-5p, hsa-miR-760, hsa-miR-766-3p, hsa-miR-769-3p, hsa-miR-769-5p, hsa-miR-874-3p, hsa-mir-877, hsa-miR-877-3p, hsa-miR-877-5p, hsa-miR-9-5p, hsa-miR-92a-1-5p, hsa-miR-92a-3p, hsa-miR-92b-3p, hsa-miR-93-3p, hsa-miR-93-5p,
hsa-miR-935, hsa-miR-940, hsa-miR-941, hsa-miR-96-5p, hsa-miR-98-5p, hsa-miR-99a-5p, hsa-miR-99b-3p, hsa-miR-99b-5p

microRNA set: GO0016070 rna metabolic process
